Organism: Homo sapiens
Source: miEAA, TransmiR Transcription factors precursor

microRNAs (561):
hsa-let-7a-2, hsa-let-7a-3, hsa-let-7b, hsa-let-7i, hsa-mir-100, hsa-mir-101-2, hsa-mir-10393, hsa-mir-10396a, hsa-mir-10398, hsa-mir-10399, hsa-mir-10526, hsa-mir-106b, hsa-mir-107, hsa-mir-10b, hsa-mir-11401, hsa-mir-1178, hsa-mir-1179, hsa-mir-1180, hsa-mir-1185-1, hsa-mir-1185-2, hsa-mir-1200, hsa-mir-1203, hsa-mir-1205, hsa-mir-1206, hsa-mir-1207,
hsa-mir-12116, hsa-mir-12119, hsa-mir-12121, hsa-mir-12122, hsa-mir-12124, hsa-mir-12125, hsa-mir-12131, hsa-mir-12136, hsa-mir-1224, hsa-mir-1225, hsa-mir-1226, hsa-mir-1233-1, hsa-mir-1234, hsa-mir-1238, hsa-mir-124-3, hsa-mir-1243, hsa-mir-1245a, hsa-mir-1245b, hsa-mir-1248, hsa-mir-1251, hsa-mir-1253, hsa-mir-125b-1, hsa-mir-126, hsa-mir-1260b, hsa-mir-1265,
hsa-mir-1273c, hsa-mir-128-2, hsa-mir-1284, hsa-mir-1286, hsa-mir-1287, hsa-mir-1288, hsa-mir-1289-1, hsa-mir-129-1, hsa-mir-129-2, hsa-mir-1291, hsa-mir-1301, hsa-mir-1302-10, hsa-mir-1302-5, hsa-mir-1303, hsa-mir-1306, hsa-mir-130a, hsa-mir-130b, hsa-mir-132, hsa-mir-1343, hsa-mir-135b, hsa-mir-137, hsa-mir-138-1, hsa-mir-139, hsa-mir-140, hsa-mir-144,
hsa-mir-1469, hsa-mir-146a, hsa-mir-148a, hsa-mir-148b, hsa-mir-153-1, hsa-mir-153-2, hsa-mir-1538, hsa-mir-1539, hsa-mir-15a, hsa-mir-16-1, hsa-mir-181a-1, hsa-mir-181a-2, hsa-mir-181b-1, hsa-mir-181b-2, hsa-mir-1825, hsa-mir-184, hsa-mir-1843, hsa-mir-186, hsa-mir-188, hsa-mir-190a, hsa-mir-1913, hsa-mir-1915, hsa-mir-194-1, hsa-mir-199a-1, hsa-mir-200a,
hsa-mir-200b, hsa-mir-203a, hsa-mir-203b, hsa-mir-21, hsa-mir-211, hsa-mir-212, hsa-mir-215, hsa-mir-216a, hsa-mir-218-2, hsa-mir-22, hsa-mir-223, hsa-mir-2278, hsa-mir-2355, hsa-mir-23a, hsa-mir-23b, hsa-mir-24-1, hsa-mir-24-2, hsa-mir-25, hsa-mir-2682, hsa-mir-26a-2, hsa-mir-27a, hsa-mir-27b, hsa-mir-28, hsa-mir-29b-2, hsa-mir-29c,
hsa-mir-301a, hsa-mir-301b, hsa-mir-302a, hsa-mir-302b, hsa-mir-302c, hsa-mir-302d, hsa-mir-3064, hsa-mir-3074, hsa-mir-30a, hsa-mir-30b, hsa-mir-30c-1, hsa-mir-30d, hsa-mir-30e, hsa-mir-3115, hsa-mir-3117, hsa-mir-3119-2, hsa-mir-3122, hsa-mir-3125, hsa-mir-3128, hsa-mir-3134, hsa-mir-3136, hsa-mir-3138, hsa-mir-3142, hsa-mir-3143, hsa-mir-3146,
hsa-mir-3150b, hsa-mir-3151, hsa-mir-3152, hsa-mir-3156-1, hsa-mir-3160-1, hsa-mir-3161, hsa-mir-3162, hsa-mir-3163, hsa-mir-3164, hsa-mir-3165, hsa-mir-3167, hsa-mir-3169, hsa-mir-3171, hsa-mir-3175, hsa-mir-3178, hsa-mir-3183, hsa-mir-3189, hsa-mir-3193, hsa-mir-3194, hsa-mir-3196, hsa-mir-3198-1, hsa-mir-3198-2, hsa-mir-32, hsa-mir-3200, hsa-mir-3202-1,
hsa-mir-3202-2, hsa-mir-320b-2, hsa-mir-324, hsa-mir-325, hsa-mir-326, hsa-mir-335, hsa-mir-338, hsa-mir-33a, hsa-mir-33b, hsa-mir-346, hsa-mir-3529, hsa-mir-361, hsa-mir-3610, hsa-mir-3614, hsa-mir-3618, hsa-mir-3619, hsa-mir-362, hsa-mir-3648-2, hsa-mir-3654, hsa-mir-3655, hsa-mir-3657, hsa-mir-365a, hsa-mir-365b, hsa-mir-3662, hsa-mir-3663,
hsa-mir-3667, hsa-mir-367, hsa-mir-3674, hsa-mir-3675, hsa-mir-3679, hsa-mir-3680-2, hsa-mir-3681, hsa-mir-3682, hsa-mir-3691, hsa-mir-370, hsa-mir-381, hsa-mir-3915, hsa-mir-3919, hsa-mir-3920, hsa-mir-3921, hsa-mir-3926-1, hsa-mir-3926-2, hsa-mir-3936, hsa-mir-3938, hsa-mir-3939, hsa-mir-3941, hsa-mir-3945, hsa-mir-3972, hsa-mir-422a, hsa-mir-4252,
hsa-mir-4256, hsa-mir-4257, hsa-mir-4258, hsa-mir-4259, hsa-mir-4260, hsa-mir-4263, hsa-mir-4270, hsa-mir-4276, hsa-mir-4280, hsa-mir-4284, hsa-mir-4285, hsa-mir-4289, hsa-mir-429, hsa-mir-4296, hsa-mir-4297, hsa-mir-4301, hsa-mir-4304, hsa-mir-4306, hsa-mir-4307, hsa-mir-4308, hsa-mir-4418, hsa-mir-4435-1, hsa-mir-4435-2, hsa-mir-4436b-1, hsa-mir-4437,
hsa-mir-4439, hsa-mir-4441, hsa-mir-4448, hsa-mir-4458, hsa-mir-4463, hsa-mir-4466, hsa-mir-4470, hsa-mir-4472-2, hsa-mir-4477b, hsa-mir-4478, hsa-mir-4479, hsa-mir-4484, hsa-mir-4485, hsa-mir-4489, hsa-mir-4491, hsa-mir-4492, hsa-mir-4495, hsa-mir-4501, hsa-mir-4504, hsa-mir-4506, hsa-mir-4508, hsa-mir-4511, hsa-mir-4512, hsa-mir-4519, hsa-mir-451a,
hsa-mir-4521, hsa-mir-4524a, hsa-mir-4529, hsa-mir-4530, hsa-mir-4534, hsa-mir-454, hsa-mir-4540, hsa-mir-4636, hsa-mir-4638, hsa-mir-4639, hsa-mir-4640, hsa-mir-4642, hsa-mir-4645, hsa-mir-4646, hsa-mir-4648, hsa-mir-4651, hsa-mir-4658, hsa-mir-4659b, hsa-mir-4668, hsa-mir-4669, hsa-mir-4670, hsa-mir-4676, hsa-mir-4678, hsa-mir-4681, hsa-mir-4688,
hsa-mir-4690, hsa-mir-4691, hsa-mir-4696, hsa-mir-4703, hsa-mir-4706, hsa-mir-4710, hsa-mir-4716, hsa-mir-4722, hsa-mir-4725, hsa-mir-4728, hsa-mir-4729, hsa-mir-4732, hsa-mir-4738, hsa-mir-4740, hsa-mir-4742, hsa-mir-4744, hsa-mir-4749, hsa-mir-4755, hsa-mir-4756, hsa-mir-4761, hsa-mir-4762, hsa-mir-4763, hsa-mir-4766, hsa-mir-4772, hsa-mir-4774,
hsa-mir-4776-1, hsa-mir-4781, hsa-mir-4785, hsa-mir-4793, hsa-mir-4796, hsa-mir-4799, hsa-mir-4802, hsa-mir-4803, hsa-mir-486-1, hsa-mir-486-2, hsa-mir-487b, hsa-mir-492, hsa-mir-4999, hsa-mir-5000, hsa-mir-5009, hsa-mir-500a, hsa-mir-500b, hsa-mir-501, hsa-mir-5010, hsa-mir-502, hsa-mir-5047, hsa-mir-5087, hsa-mir-5093, hsa-mir-5094, hsa-mir-5186,
hsa-mir-5187, hsa-mir-5191, hsa-mir-5192, hsa-mir-5197, hsa-mir-532, hsa-mir-539, hsa-mir-544a, hsa-mir-548a-3, hsa-mir-548aa-2, hsa-mir-548ac, hsa-mir-548am, hsa-mir-548aq, hsa-mir-548at, hsa-mir-548au, hsa-mir-548c, hsa-mir-548d-1, hsa-mir-548f-5, hsa-mir-548h-2, hsa-mir-548h-3, hsa-mir-548j, hsa-mir-548l, hsa-mir-548o-2, hsa-mir-548s, hsa-mir-548t, hsa-mir-548u,
hsa-mir-548v, hsa-mir-548x, hsa-mir-548z, hsa-mir-551a, hsa-mir-554, hsa-mir-557, hsa-mir-5572, hsa-mir-5584, hsa-mir-561, hsa-mir-568, hsa-mir-5682, hsa-mir-5684, hsa-mir-5692b, hsa-mir-5695, hsa-mir-5696, hsa-mir-5697, hsa-mir-5698, hsa-mir-570, hsa-mir-5702, hsa-mir-5704, hsa-mir-5707, hsa-mir-571, hsa-mir-578, hsa-mir-580, hsa-mir-581,
hsa-mir-582, hsa-mir-583, hsa-mir-584, hsa-mir-586, hsa-mir-587, hsa-mir-589, hsa-mir-591, hsa-mir-592, hsa-mir-595, hsa-mir-606, hsa-mir-607, hsa-mir-6070, hsa-mir-6075, hsa-mir-6077, hsa-mir-6079, hsa-mir-6081, hsa-mir-6082, hsa-mir-6086, hsa-mir-6090, hsa-mir-612, hsa-mir-6125, hsa-mir-613, hsa-mir-6132, hsa-mir-614, hsa-mir-6165,
hsa-mir-617, hsa-mir-619, hsa-mir-620, hsa-mir-623, hsa-mir-624, hsa-mir-629, hsa-mir-632, hsa-mir-635, hsa-mir-636, hsa-mir-637, hsa-mir-642b, hsa-mir-648, hsa-mir-649, hsa-mir-6499, hsa-mir-6501, hsa-mir-6503, hsa-mir-6504, hsa-mir-6506, hsa-mir-6510, hsa-mir-6512, hsa-mir-6513, hsa-mir-6514, hsa-mir-655, hsa-mir-657, hsa-mir-660,
hsa-mir-661, hsa-mir-663a, hsa-mir-664a, hsa-mir-6726, hsa-mir-6730, hsa-mir-6731, hsa-mir-6733, hsa-mir-6734, hsa-mir-6736, hsa-mir-6737, hsa-mir-6741, hsa-mir-6742, hsa-mir-6745, hsa-mir-6746, hsa-mir-6755, hsa-mir-6756, hsa-mir-6757, hsa-mir-6760, hsa-mir-6766, hsa-mir-6771, hsa-mir-6772, hsa-mir-6773, hsa-mir-6775, hsa-mir-6777, hsa-mir-6778,
hsa-mir-6779, hsa-mir-6784, hsa-mir-6786, hsa-mir-6787, hsa-mir-6788, hsa-mir-6791, hsa-mir-6798, hsa-mir-6799, hsa-mir-6800, hsa-mir-6802, hsa-mir-6803, hsa-mir-6804, hsa-mir-6806, hsa-mir-6809, hsa-mir-6810, hsa-mir-6814, hsa-mir-6816, hsa-mir-6820, hsa-mir-6823, hsa-mir-6827, hsa-mir-6829, hsa-mir-6831, hsa-mir-6832, hsa-mir-6835, hsa-mir-6836,
hsa-mir-6842, hsa-mir-6843, hsa-mir-6849, hsa-mir-6852, hsa-mir-6853, hsa-mir-6859-1, hsa-mir-6859-3, hsa-mir-6861, hsa-mir-6866, hsa-mir-6868, hsa-mir-6872, hsa-mir-6874, hsa-mir-6875, hsa-mir-6878, hsa-mir-6882, hsa-mir-6883, hsa-mir-6886, hsa-mir-6888, hsa-mir-6889, hsa-mir-7-3, hsa-mir-7107, hsa-mir-7109, hsa-mir-7112, hsa-mir-7113, hsa-mir-7114,
hsa-mir-7156, hsa-mir-7159, hsa-mir-7161, hsa-mir-7515, hsa-mir-760, hsa-mir-770, hsa-mir-7702, hsa-mir-7844, hsa-mir-7849, hsa-mir-7850, hsa-mir-7852, hsa-mir-7853, hsa-mir-7854, hsa-mir-7855, hsa-mir-7976, hsa-mir-8053, hsa-mir-8063, hsa-mir-8069-2, hsa-mir-8070, hsa-mir-8072, hsa-mir-8082, hsa-mir-8084, hsa-mir-8086, hsa-mir-8485, hsa-mir-873,
hsa-mir-889, hsa-mir-9-3, hsa-mir-922, hsa-mir-93, hsa-mir-934, hsa-mir-937, hsa-mir-942, hsa-mir-9718, hsa-mir-9898, hsa-mir-9902-2, hsa-mir-9986

microRNA set: TEAD4
